# sulfate transmembrane transporter activity

Organism: Danio rerio
Source: Gene Ontology annotations
Aspect: molecular function
Evidence codes: IBA biological aspect of ancestor

Enables the transfer of sulfate ions, SO4(2-), from one side of a membrane to the other.

Genes annotated directly: enables, IBA (8):
slc26a10, slc26a5, slc26a2, slc26a1, slc25a10a, slc26a6.2, slc26a4, slc26a6l2

Further genes annotated to more specific terms (2):
slc26a6.1, slc13a1

Identifier: GO:0015116
Synonyms: sulphate transporter activity
Parent terms: is a sulfur compound transmembrane transporter activity
Child terms with annotated genes: secondary active sulfate transmembrane transporter activity (8)
